Gene set: MP_ABNORMAL_SPINAL_CORD_VENTRAL_HORN_MORPHOLOGY
Species: Mus musculus
Database: MSigDB 2026.2.Mm, Mammalian Phenotype Ontology
Description: any structural anomaly of the ventral grey column of the spinal cord
Exact source: MP:0005112

Members (16):
Cacna1s, Glrb, Pla2g6, Ubap1, Vegfa, Slc45a4, Mdga2, Ttpa, Pitpna, Eef1a2, Olig2, Cdk5, Kif1b, Dync1h1, Cln8, Morc2a
